ZBTB21 (Homo sapiens): relations recorded in MSigDB transcription factor motif sets

ZBTB21 has its expression controlled by ATF2; CREB1; E4F1; HLF; NFIL3; RXRB; TCF3; TP53 [PMID 19946333].